FOS (Fos proto-oncogene, AP-1 transcription factor subunit)
Homo sapiens, ChEA3 tissue library, brain

Content: genes co-expressed with the factor in samples of this tissue

Co-expressed genes (300):
EGR1, H3-3B, TOB1, DMRT3, HEY1, FOSB, FOXG1, CREB5, NFIB, NFIA, JUNB, BCL11A, DUSP1, ARRDC3, NR2E1, FEZF2, PHIP, EZR, RGS1, ZFP36, TCF4, MASP1, NEUROD6, MPPED2, MIR9-1HG,
CKB, MIDEAS, IRF2BP2, MID1, LHX2, EEF1DP2, HSP90AA1, SLC5A1, EIF4EP1, SYNE2, TUBA1A, DPYSL2, ZDHHC13, OTUD1, KLF6, SOX9, LAPTM5, BCL11B, SGPL1, ZFPM2, CKS2, EMX1, NEUROG2, SRSF10, DMRTA2,
CIART, ALPK1, AKAP13, CLK1, CDON, CASP2, RBM4, RP11-274B21.2, KLF10, HMGB1, THRAP3, KIF22, RP1-76C18.1, FOXN4, INSR, ZNF286B, C1QB, GSTM2, STMN1, SLCO5A1, TLR8, MTF2, NDST4, CCNT2, C1QC,
PI4KAP1, DBIP2, KAT6B, GLI3, HSP90AB1, KLF4, C1QA, BNIP3L, SAXO6, LPAR2, CGA, NCKAP1L, RP11-1017G21.3, DUSP10, USP3, PLCE1, MMP9, RBM5, JUN, RP11-727F15.14, EGR2, CD163, RP11-536C10.9, RP11-490K7.4, AC009477.7,
LILRB4, RDH16, GLYATL1P2, KLHL28, CD14, TULP2, PLVAP, RP11-673C5.1, THUMPD1, TFAP2C, MXD1, ADAMTS9, DUX4L35, RP3-388N15.2, SLC10A1, IP6K2, OSM, SUPT16H, GTSF1, CHI3L1, SETBP1, CD300A, SLC22A25, CCL3, TMEM256P2,
RP11-109N23.5, HCLS1, MCM3, EEF1DP5, SLA, UBC, LRRC3B, PCIF1, WTAP, PTGFRN, XRRA1, DACH1, SERTAD4, ALOX5AP, RPS20P22, SIN3A, EFR3B, FPR1, SFRP1, PUM2, SRSF3, RP11-232D9.4, CDIN1, FCGR3A, CSF1R,
PARVG, PIK3R5, CCNT1, AC062016.1, TAS2R7, FCGRT, TXLNA, SIGLEC10, PIM1, EYA3, CHORDC1, APOC4-APOC2, YTHDF2, E2F8, MTPAP, MAP1B, ZNF135, MYO1F, STON2, ANKRD44, RUNX1T1, FAM24B, ARX, AC064850.4, DDX10,
TCIM, VN2R19P, RBM39, GADD45B, HLA-DRA, PHLDA1, RP11-16E23.4, CABP4, BTG2, ZPBP2, LIPG, PRSS42P, LINC01347, INHBB, CPAP, LCOR, CEP15, TYROBP, FDFT1, H1-1, AGO1, COLEC11, DNAJB13, AC073150.6, NXF1,
PAPPA2, TUBB, HCK, RP11-462D18.2, IBSP, HMGB2, INSL6, AKIRIN1P1, OCLM, PRIMPOL, SLC40A1, HLA-DRB3, CCND2, SPI1, PSMB5, CNOT9, RP11-631M6.3, HES1, DOK5, PHLPP1, SHMT1P1, DNAJB7, S1PR1, HLA-DPB1, FXYD6,
UGT2A1, PER2, DAB1, TRIM26, CD53, HAVCR2, RP11-286N22.8, SULT1E1, KBTBD4, OR2AK2, GGNBP1, NCF2, NR4A1, TMEM236, SON, PLIN2, PRDX2, TRIB1, CEP152, NIFKP8, CTC-359D24.3, RP11-1167A19.6, PPP1R17, ZDHHC8BP, PADI6,
SLC2A5, FPR3, RPS3AP40, MYO3A, HMGA2, GPSM3, LRRC37A14P, CRHR2, CD74, RP11-255H23.5, CILP, ZNF22, MS4A7, ESR2, WFDC2, AL121578.7, RP11-613C6.4, NDUFB5P2, TMEM221, HBP1, RP11-60C6.3, CDH23, GPR156, NCF4, ATP5F1B,
AAAS, TREM2, PARP2, ERGIC3, RP11-460G11.2, RP11-368J21.3, MCM7, DACT1, ZNF662, RGS2, IER2, PHACTR1, ITGA2, PSMB6, ZNF410, OR7A5, CXCR1, TMEM163, S100A9, CCN1, ARC, SYK, UBB, MFAP2, G6PC1
